Set: renal oncocytoma
Species: Homo sapiens
Database: Harmonizome dataset DISEASES Text-mining Gene-Disease Association Evidence Scores
Description: OMIM mapping confirmed by DO. [SN]. (Human Disease Ontology, DOID_6245)
Set type: disease
Association: gene-disease associations from automated text-mining of biomedical literature
Measurement: association by text-mining

Genes (79):
- CDH16 (cadherin 16)
- ROS1 (ROS proto-oncogene 1, receptor tyrosine kinase)
- KRT7 (keratin 7)
- CLDN8 (claudin 8)
- FLCN (folliculin)
- S100A1 (S100 calcium binding protein A1)
- PRCC (proline rich mitotic checkpoint control factor)
- CACNG7 (calcium voltage-gated channel auxiliary subunit gamma 7)
- SYNGR3 (synaptogyrin 3)
- PVALB (parvalbumin)
- DLG2 (discs large MAGUK scaffold protein 2)
- FXYD2 (FXYD domain containing ion transport regulator 2)
- TFE3 (transcription factor binding to IGHM enhancer 3)
- RNF115 (ring finger protein 115)
- AQP6 (aquaporin 6)
- CD82 (CD82 molecule)
- CLDN7 (claudin 7)
- KIT (KIT proto-oncogene, receptor tyrosine kinase)
- BAG2 (BAG cochaperone 2)
- ANKRD2 (ankyrin repeat domain 2)
- AMACR (alpha-methylacyl-CoA racemase)
- RHCG (Rh family C glycoprotein)
- BNIP3L (BCL2 interacting protein 3 like)
- SPART (spartin)
- SLC49A4 (solute carrier family 49 member 4)
- CRNN (cornulin)
- ABL2 (ABL proto-oncogene 2, non-receptor tyrosine kinase)
- FH (fumarate hydratase)
- PAX2 (paired box 2)
- EGLN2 (egl-9 family hypoxia inducible factor 2)
- NPHP4 (nephrocystin 4)
- EN2 (engrailed homeobox 2)
- CAV1 (caveolin 1)
- NKX6-2 (NK6 homeobox 2)
- KITLG (KIT ligand)
- CTSH (cathepsin H)
- PTK7 (protein tyrosine kinase 7 (inactive))
- SLC3A2 (solute carrier family 3 member 2)
- TFEB (transcription factor EB)
- CALB1 (calbindin 1)
- ZNF77 (zinc finger protein 77)
- GZMM (granzyme M)
- SRMS (src-related kinase lacking C-terminal regulatory tyrosine and N-terminal myristylation sites)
- HCK (HCK proto-oncogene, Src family tyrosine kinase)
- CA9 (carbonic anhydrase 9)
- ENPEP (glutamyl aminopeptidase)
- MATK (megakaryocyte-associated tyrosine kinase)
- CA2 (carbonic anhydrase 2)
- DEFB1 (defensin beta 1)
- LAP3 (leucine aminopeptidase 3)
- KRT8 (keratin 8)
- CDH1 (cadherin 1)
- CDH2 (cadherin 2)
- ZMPSTE24 (zinc metallopeptidase STE24)
- FBP1 (fructose-bisphosphatase 1)
- PKM (pyruvate kinase M1/2)
- NR5A1 (nuclear receptor subfamily 5 group A member 1)
- PDGFRA (platelet derived growth factor receptor alpha)
- TFAM (transcription factor A, mitochondrial)
- RHCE (Rh blood group CcEe antigens)
- WNT5A (Wnt family member 5A)
- FLI1 (Fli-1 proto-oncogene, ETS transcription factor)
- MET (MET proto-oncogene, receptor tyrosine kinase)
- KRT20 (keratin 20)
- MAGEA3 (MAGE family member A3)
- SLC26A4 (solute carrier family 26 member 4)
- PGR (progesterone receptor)
- RHD (Rh blood group D antigen)
- SDHB (succinate dehydrogenase complex iron sulfur subunit B)
- JAK3 (Janus kinase 3)
- ACE2 (angiotensin converting enzyme 2)
- PAX8 (paired box 8)
- AQP2 (aquaporin 2)
- CSF1R (colony stimulating factor 1 receptor)
- FYN (FYN proto-oncogene, Src family tyrosine kinase)
- VIM (vimentin)
- CD63 (CD63 molecule)
- ERBB4 (erb-b2 receptor tyrosine kinase 4)
- MMP12 (matrix metallopeptidase 12)
